phosphatidic acid binding
Homo sapiens, Harmonizome dataset GO Molecular Function Annotations

Interacting selectively and non-covalently with phosphatidic acid, any of a class of glycerol phosphate in which both the remaining hydroxyl groups of the glycerol moiety are esterified with fatty acids. (Gene Ontology, GO_0070300)

Link: http://amigo.geneontology.org/amigo/term/GO:0070300
Set type: molecular function
Association: gene-molecular function associations from curated gene annotations
Measurement: association by literature curation

Genes (10):
- PLCD1 (phospholipase C delta 1)
- PACSIN2 (protein kinase C and casein kinase substrate in neurons 2)
- COMMD1 (copper metabolism domain containing 1)
- RAPGEF6 (Rap guanine nucleotide exchange factor 6)
- MICALL1 (MICAL like 1)
- JPH2 (junctophilin 2)
- SESTD1 (SEC14 and spectrin domain containing 1)
- MAPKAP1 (MAPK associated protein 1)
- MARK1 (microtubule affinity regulating kinase 1)
- RAPGEF2 (Rap guanine nucleotide exchange factor 2)
